respiratory system development
Gallus gallus, Gene Ontology annotations

The progression of the respiratory system over time from its formation to its mature structure. The respiratory system carries out respiratory gaseous exchange.

Identifier: GO:0060541
Parent terms: is a system development; is a animal gross anatomical part developmental process
Child terms with annotated genes: lung development (30); nose development (7); trachea development (2)
Aspect: biological process
Evidence codes: IEA electronic annotation; ISS sequence or structural similarity

Genes annotated directly (4):
- PHOX2B (paired like homeobox 2b): involved in, IEA
- LAMA1 (laminin subunit alpha 1): involved in, IEA
- TCF21 (transcription factor 21): involved in, ISS
- LAMA5 (laminin subunit alpha 5): involved in, IEA

Further genes annotated to more specific terms (35):
- CCDC39 (coiled-coil domain containing 39)
- NFIB (nuclear factor I B)
- ALDH1A3 (aldehyde dehydrogenase 1 family member A3)
- DNAAF1 (dynein axonemal assembly factor 1)
- CTSH (cathepsin H)
- FBN1 (fibrillin 1)
- YWHAZ (tyrosine 3-monooxygenase/tryptophan 5-monooxygenase activation protein zeta)
- TBX2 (T-box transcription factor 2)
- A0A8V0XN14
- BMP4 (bone morphogenetic protein 4)
- ZIC3 (Zic family member 3)
- FOXJ1 (forkhead box J1)
- SLC23A1 (solute carrier family 23 member 1)
- CTSZ (cathepsin Z)
- FGF10 (fibroblast growth factor 10)
- WNT11 (Wnt family member 11)
- PROX1 (prospero homeobox 1)
- NPHP3 (nephrocystin 3)
- ANO1 (anoctamin 1)
- SIX5 (SIX homeobox 5)
- CCDC40 (coiled-coil domain containing 40)
- BMP2 (bone morphogenetic protein 2)
- LOC100859272 (WAP four-disulfide core domain protein 2-like)
- TGFBR2 (transforming growth factor beta receptor 2)
- GRHL2 (grainyhead like transcription factor 2)
- SMCHD1 (structural maintenance of chromosomes flexible hinge domain containing 1)
- CHD7 (chromodomain helicase DNA binding protein 7)
- BMPR2 (bone morphogenetic protein receptor type 2)
- ITGA3 (integrin subunit alpha 3)
- STRA6 (stimulated by retinoic acid 6)
- BLOC1S6 (biogenesis of lysosomal organelles complex 1 subunit 6)
- SOX11 (SRY-box 11)
- TGFB2 (transforming growth factor beta 2)
- MSX1 (msh homeobox 1)
- PKD1 (polycystin 1, transient receptor potential channel interacting)
